GO term: nuclear receptor-mediated bile acid signaling pathway
Species: Sus scrofa
Database: Gene Ontology annotations
Description: A nuclear receptor-mediated signaling pathway initiated by a bile acid binding to an intracellular receptor of the nuclear receptor protein family, and ending with regulation of a downstream cellular process, e.g. transcription.
Identifier: GO:0038185
Synonyms: farnesoid X receptor signaling pathway; FXR signaling pathway; intracellular bile acid receptor signaling pathway
Parent terms: is a bile acid signaling pathway; is a nuclear receptor-mediated signaling pathway
Aspect: biological process
Evidence codes: IEA electronic annotation

Genes annotated directly (2):
- NR1H4 (nuclear receptor subfamily 1 group H member 4): involved in, IEA
- VDR (vitamin D receptor): involved in, IEA
